Organism: Rattus norvegicus
Source: Alliance of Genome Resources disease annotations
Evidence codes: IEA electronic annotation; IMP mutant phenotype

Associated genes (84):
- Apc (APC regulator of WNT signaling pathway): implicated via orthology, IEA based on APC (Hsa)
- Areg (amphiregulin): marker via orthology, IEA based on AREG (Hsa)
- Atp7b (ATPase copper transporting beta): marker via orthology, IEA based on ATP7B (Hsa)
- Aurka (aurora kinase A): marker via orthology, IEA based on AURKA (Hsa)
- Aurkb (aurora kinase B): marker via orthology, IEA based on AURKB (Hsa)
- Birc5 (baculoviral IAP repeat-containing 5): marker via orthology, IEA based on BIRC5 (Hsa)
- Bmp4 (bone morphogenetic protein 4): marker via orthology, IEA based on BMP4 (Hsa)
- Braf (B-Raf proto-oncogene, serine/threonine kinase): implicated via orthology, IEA based on BRAF (Hsa)
- Bsg (basigin): marker via orthology, IEA based on BSG (Hsa)
- Ca9 (carbonic anhydrase 9): marker via orthology, IEA based on CA9 (Hsa)
- Ccnb1 (cyclin B1): marker via orthology, IEA based on CCNB1 (Hsa)
- Ccne1 (cyclin E1): marker via orthology, IEA based on CCNE1 (Hsa)
- Cd82 (Cd82 molecule): marker via orthology, IEA based on CD82 (Hsa)
- Cdh1 (cadherin 1): marker via orthology, IEA based on CDH1 (Hsa)
- Cdh13 (cadherin 13): implicated via orthology, IEA based on CDH13 (Hsa)
- Cdk2 (cyclin dependent kinase 2): marker via orthology, IEA based on CDK2 (Hsa)
- Cdkn1b (cyclin-dependent kinase inhibitor 1B): marker via orthology, IEA based on CDKN1B (Hsa)
- Chek2 (checkpoint kinase 2): implicated via orthology, IEA based on CHEK2 (Hsa)
- Ctnnb1 (catenin beta 1): implicated via orthology, IEA based on CTNNB1 (Hsa)
- Daxx (death-domain associated protein): marker via orthology, IEA based on DAXX (Hsa)
- Dnmt1 (DNA methyltransferase 1): marker via orthology, IEA based on DNMT1 (Hsa)
- Dnmt3b (DNA methyltransferase 3 beta): marker via orthology, IEA based on DNMT3B (Hsa)
- Egfr (epidermal growth factor receptor): marker via orthology, IEA based on EGFR (Hsa)
- Eno2 (enolase 2): marker via orthology, IEA based on ENO2 (Hsa)
- Erap1 (endoplasmic reticulum aminopeptidase 1): marker via orthology, IEA based on ERAP1 (Hsa)
- Erbb2 (erb-b2 receptor tyrosine kinase 2): marker via orthology, IEA based on ERBB2 (Hsa)
- Erbb3 (erb-b2 receptor tyrosine kinase 3): marker via orthology, IEA based on ERBB3 (Hsa)
- Erbb4 (erb-b2 receptor tyrosine kinase 4): marker via orthology, IEA based on ERBB4 (Hsa)
- Esr1 (estrogen receptor 1): marker via orthology, IEA based on ESR1 (Hsa)
- Fgf7 (fibroblast growth factor 7): marker via orthology, IEA based on FGF7 (Hsa)
- Fgfr2 (fibroblast growth factor receptor 2): implicated via orthology, IEA based on FGFR2 (Hsa)
- Grb2 (growth factor receptor bound protein 2): marker via orthology, IEA based on GRB2 (Hsa)
- Gsk3b (glycogen synthase kinase 3 beta): marker via orthology, IEA based on GSK3B (Hsa)
- H19 (H19 imprinted maternally expressed transcript): marker via orthology, IEA based on H19 (Hsa)
- Hdac3 (histone deacetylase 3): marker via orthology, IEA based on HDAC3 (Hsa)
- Hras (HRas proto-oncogene, GTPase): marker via orthology, IEA based on HRAS (Hsa)
- Hrasl1 (HRas proto-oncogene, GTPase like 1): marker via orthology, IEA based on HRAS (Hsa)
- Igfbp3 (insulin-like growth factor binding protein 3): marker via orthology, IEA based on IGFBP3 (Hsa)
- Inha (inhibin subunit alpha): marker via orthology, IEA based on INHA (Hsa)
- Inhba (inhibin subunit beta A): marker via orthology, IEA based on INHBA (Hsa)
- Jun (Jun proto-oncogene, AP-1 transcription factor subunit): marker via orthology, IEA based on JUN (Hsa)
- Kdr (kinase insert domain receptor): marker via orthology, IEA based on KDR (Hsa)
- Kiss1 (KiSS-1 metastasis-suppressor): marker via orthology, IEA based on KISS1 (Hsa)
- Kras (KRAS proto-oncogene, GTPase): implicated via orthology, IEA based on KRAS (Hsa)
- Lnpep (leucyl and cystinyl aminopeptidase): marker via orthology, IEA based on LNPEP (Hsa)
- Mapk1 (mitogen activated protein kinase 1): marker via orthology, IEA based on MAPK1 (Hsa)
- Mapk3 (mitogen activated protein kinase 3): marker via orthology, IEA based on MAPK3 (Hsa)
- Mir152 (microRNA 152): implicated via orthology, IEA based on MIR152 (Hsa)
- Mmp8 (matrix metallopeptidase 8): marker via orthology, IEA based on MMP8 (Hsa)
- Mmp9 (matrix metallopeptidase 9): marker via orthology, IEA based on MMP9 (Hsa)
- Msh3 (mutS homolog 3): implicated via orthology, IEA based on MSH3 (Hsa)
- Ncoa1 (nuclear receptor coactivator 1): marker via orthology, IEA based on NCOA1 (Hsa)
- Ncor2 (nuclear receptor co-repressor 2): marker via orthology, IEA based on NCOR2 (Hsa)
- Nkx2-1 (NK2 homeobox 1): implicated via orthology, IEA based on NKX2-1 (Hsa)
- Nos3 (nitric oxide synthase 3): marker via orthology, IEA based on NOS3 (Hsa)
- Pdgfra (platelet derived growth factor receptor alpha): marker via orthology, IEA based on PDGFRA (Hsa)
- Pdgfrb (platelet derived growth factor receptor beta): marker via orthology, IEA based on PDGFRB (Hsa)
- Pik3r1 (phosphoinositide-3-kinase regulatory subunit 1): implicated via orthology, IEA based on PIK3R1 (Hsa)
- Pole (DNA polymerase epsilon, catalytic subunit): implicated via orthology, IEA based on POLE (Hsa)
- Prkca (protein kinase C, alpha): marker via orthology, IEA based on PRKCA (Hsa)
- Pten (phosphatase and tensin homolog): implicated via orthology, IEA based on PTEN (Hsa)
- Ptgs1 (prostaglandin-endoperoxide synthase 1): marker via orthology, IEA based on PTGS1 (Hsa)
- Ptk2 (protein tyrosine kinase 2): marker via orthology, IEA based on PTK2 (Hsa)
- Rassf1 (Ras association domain family member 1): implicated via orthology, IEA based on RASSF1 (Hsa)
- Runx3 (RUNX family transcription factor 3): implicated via orthology, IEA based on RUNX3 (Hsa)
- Sfn (stratifin): marker via orthology, IEA based on SFN (Hsa)
- Sfnl1 (stratifin like 1): marker via orthology, IEA based on SFN (Hsa)
- Smad4 (SMAD family member 4): marker via orthology, IEA based on SMAD4 (Hsa) | implicated via orthology, IEA based on SMAD4 (Hsa)
- Sparc (secreted protein acidic and cysteine rich): implicated via orthology, IEA based on SPARC (Hsa)
- Spp1 (secreted phosphoprotein 1): implicated via orthology, IEA based on SPP1 (Hsa)
- St14 (ST14 transmembrane serine protease matriptase): marker via orthology, IEA based on ST14 (Hsa)
- Tes (testin LIM domain protein): marker via orthology, IEA based on TES (Hsa)
- Tesl (testis derived transcript-like): marker via orthology, IEA based on TES (Hsa)
- Tesl1 (testin LIM domain protein like 1): marker via orthology, IEA based on TES (Hsa)
- Tesl2 (testin LIM domain protein like 2): marker via orthology, IEA based on TES (Hsa)
- Tff1 (trefoil factor 1): marker via orthology, IEA based on TFF1 (Hsa)
- Timp1 (TIMP metallopeptidase inhibitor 1): marker via orthology, IEA based on TIMP1 (Hsa)
- Timp2 (TIMP metallopeptidase inhibitor 2): marker via orthology, IEA based on TIMP2 (Hsa)
- Timp4 (TIMP metallopeptidase inhibitor 4): marker via orthology, IEA based on TIMP4 (Hsa)
- Tp53 (tumor protein p53): marker via orthology, IEA based on TP53 (Hsa) | implicated, IMP PMID:26353976
- Wif1 (Wnt inhibitory factor 1): marker via orthology, IEA based on WIF1 (Hsa)
- Wnt2 (Wnt family member 2): marker via orthology, IEA based on WNT2 (Hsa)
- Wnt4 (Wnt family member 4): marker via orthology, IEA based on WNT4 (Hsa)
- Wnt5a (Wnt family member 5A): marker via orthology, IEA based on WNT5A (Hsa)

Further genes annotated to more specific terms (17):
- Irf1 (interferon regulatory factor 1)
- Ebag9 (estrogen receptor binding site associated antigen 9)
- Tgfbr3 (transforming growth factor beta receptor 3)
- Foxo3 (forkhead box O3)
- Brca2 (BRCA2, DNA repair associated)
- Cd55 (CD55 molecule (Cromer blood group))
- Rrm2 (ribonucleotide reductase regulatory subunit M2)
- Tsg101 (tumor susceptibility 101)
- Pdcd10 (programmed cell death 10)
- Sf3b1 (splicing factor 3b, subunit 1)
- Axin2 (axin 2)
- Angpt2 (angiopoietin 2)
- Ptges (prostaglandin E synthase)
- Angpt1 (angiopoietin 1)
- Arid1a (AT-rich interaction domain 1A)
- Gpx3 (glutathione peroxidase 3)
- Bet1l (Bet1 golgi vesicular membrane trafficking protein-like)

Disease: endometrial carcinoma
A endometrial cancer that is located in the tissue lining the uterus.
Identifier: DOID:2871
Synonyms: carcinoma of endometrium; carcinoma of the endometrium; endometrial carcinomas; endometrioid carcinoma of female reproductive system; endometrium carcinoma; endometrium carcinomas
Parent terms: is a endometrial cancer; is a carcinoma
Child terms with annotated genes: uterine corpus endometrial carcinoma (1); Endometrioid Carcinomas (23)
